Organism: Mus musculus
Source: Alliance of Genome Resources curated wild-type expression
Aspect: anatomical structure

Genes expressed here (9):
- Hmgn1 (high mobility group nucleosomal binding domain 1): (TS17, immunohistochemistry) PMID:16382150
- Kit (Kit proto-oncogene receptor tyrosine kinase): (TS19, knock-in reporter) PMID:11543611
- Sp8 (trans-acting transcription factor 8): (TS13, immunohistochemistry) PMID:23872235
- Fgf9 (fibroblast growth factor 9): (TS13, RNA in situ) PMID:10474167
- Krt8 (keratin 8): (TS13, immunohistochemistry) PMID:26690418; (TS17, immunohistochemistry) PMID:26690418
- Trp63 (transformation related protein 63): (TS13, immunohistochemistry) PMID:26690418; (TS17, immunohistochemistry) PMID:26690418; 1 more
- Dct (dopachrome tautomerase): (TS19, RNA in situ) PMID:11543611
- Pdgfa (platelet derived growth factor, alpha): (TS19, RNA in situ) PMID:9142500; (TS15, RNA in situ) PMID:9142500
- Slitrk6 (SLIT and NTRK-like family, member 6): (TS13, RNA in situ) PMID:14643680

Structure: trunk surface ectoderm
Identifier: EMAPA:36706
Parent terms: part of surface ectoderm; part of trunk
